OZAGREL
Homo sapiens, Probes & Drugs

Targets (7):
- CYP1A2 (cytochrome P450 family 1 subfamily A member 2): biochemical pActivity 4.5
- CYP2C19 (cytochrome P450 family 2 subfamily C member 19): biochemical pActivity 6.7
- CYP2D6 (cytochrome P450 family 2 subfamily D member 6 (gene/pseudogene)): biochemical pActivity 7.1
- CYP3A4 (cytochrome P450 family 3 subfamily A member 4): biochemical pActivity 4.6
- FFP: biochemical pActivity 4.1
- KMT2A (lysine methyltransferase 2A): biochemical pActivity 4.4
- MEN1 (menin 1): biochemical pActivity 4.4
